Organism: Mus musculus
Source: Enrichr library Azimuth 2023
Set type: marker genes of a cell type
Resource: https://azimuth.hubmapconsortium.org/

Genes (9):
Nkain2, Ptgds, Kirrel3, Erbb4, St18, Il33, Plp1, Mbp, Mobp

Gene list: Mouse Motor Cortex-cross-species Cluster-Oligodendrocyte 2
